Organism: Homo sapiens
Source: Harmonizome dataset GO Biological Process Annotations 2025
Set type: biological process
Association: gene-biological process associations from curated gene annotations
Measurement: association by literature curation

Genes (10):
MILR1, CD226, CD300LF, HAVCR1, PLSCR1, CD84, LYN, TSLP, CRLF2, NECTIN2

Gene set: regulation of mast cell activation
Any process that modulates the frequency, rate, or extent of mast cell activation. (Gene Ontology, GO_0033003)
Link: http://amigo.geneontology.org/amigo/term/GO:0033003
